B cell:Spleen
Homo sapiens, Enrichr library CellMarker Augmented 2021

Set type: marker genes of a cell type
Resource: http://biocc.hrbmu.edu.cn/CellMarker/

Genes (100):
LTB, IGHD, DOCK2, HCLS1, PSTPIP1, CORO1A, IL2RG, ARHGAP15, DOK2, FGD2, P2RY8, FGR, TAGAP, SLAMF1, AIF1, CD180, MYO1G, NCF4, SNX20, CLECL1, DOCK8, CD19, CYTIP, MYO1F, NCKAP1L,
LILRB1, VNN2, ARHGAP9, RASAL3, CD86, CD37, S1PR4, DPEP2, ACAP1, CD79B, LCP2, NCF1, CYTH4, SPN, SIGLEC10, CLEC17A, LILRB2, BTK, TBC1D10C, GPR65, CD48, STAP1, CEACAM21, ARHGAP25, LAPTM5,
NCF1B, CD53, PTPN7, WDFY4, CD79A, LY9, IKZF1, EVI2B, ITGAL, SLAMF6, IL16, NKG7, CD300A, TLR10, PLEK, TRAF3IP3, TMC8, PIK3CG, IGHM, CD244, GMFG, BIN2, PTPRC, ARHGAP30, RCSD1,
MAP4K1, SASH3, NAPSB, FCER2, C16orf54, MS4A1, CD84, KLHL6, PIK3R5, IL10RA, CD52, VAV1, WAS, SIT1, GAPT, PARVG, RHOH, P2RY10, IL12RB1, TIPE2, NCF1C, LY86, JAML, SPI1, SAMSN1
